Organism: Homo sapiens
Source: DisGeNET, all sources
Class: Disease or Syndrome

Score 0.3 or more (36):
- BCS1L (BCS1 ubiquinol-cytochrome c reductase complex chaperone)
- COX10 (cytochrome c oxidase assembly factor heme A:farnesyltransferase COX10)
- COX15 (cytochrome c oxidase assembly factor COX15)
- NDUFA1 (NADH:ubiquinone oxidoreductase subunit A1)
- NDUFA2 (NADH:ubiquinone oxidoreductase subunit A2)
- NDUFA9 (NADH:ubiquinone oxidoreductase subunit A9)
- NDUFA10 (NADH:ubiquinone oxidoreductase subunit A10)
- NDUFS1 (NADH:ubiquinone oxidoreductase core subunit S1)
- NDUFS3 (NADH:ubiquinone oxidoreductase core subunit S3)
- NDUFV1 (NADH:ubiquinone oxidoreductase core subunit V1)
- NDUFS4 (NADH:ubiquinone oxidoreductase subunit S4)
- NDUFS8 (NADH:ubiquinone oxidoreductase core subunit S8)
- NDUFV2 (NADH:ubiquinone oxidoreductase core subunit V2)
- PDHA1 (pyruvate dehydrogenase E1 subunit alpha 1)
- SDHA (succinate dehydrogenase complex flavoprotein subunit A)
- SURF1 (SURF1 cytochrome c oxidase assembly factor)
- SUCLG1 (succinate-CoA ligase GDP/ADP-forming subunit alpha)
- SUCLA2 (succinate-CoA ligase ADP-forming subunit beta)
- SCO2 (synthesis of cytochrome C oxidase 2)
- LRPPRC (leucine rich pentatricopeptide repeat containing)
- FARS2 (phenylalanyl-tRNA synthetase 2, mitochondrial)
- ETHE1 (ETHE1 persulfide dioxygenase)
- UQCRQ (ubiquinol-cytochrome c reductase complex III subunit VII)
- TACO1 (translational activator of cytochrome c oxidase I)
- TTC19 (tetratricopeptide repeat domain 19)
- PTCD3 (pentatricopeptide repeat domain 3)
- FOXRED1 (FAD dependent oxidoreductase domain containing 1)
- IARS2 (isoleucyl-tRNA synthetase 2, mitochondrial)
- NDUFA12 (NADH:ubiquinone oxidoreductase subunit A12)
- NARS2 (asparaginyl-tRNA synthetase 2, mitochondrial)
- SLC19A3 (solute carrier family 19 member 3)
- GFM2 (GTP dependent ribosome recycling factor mitochondrial GFM2)
- GFM1 (G elongation factor mitochondrial 1)
- NDUFS7 (NADH:ubiquinone oxidoreductase core subunit S7)
- PET100 (PET100 cytochrome c oxidase chaperone)
- PET117 (PET117 cytochrome c oxidase chaperone)

Disease: Leigh Syndrome due to Mitochondrial Complex V Deficiency
UMLS: C1850600
